# YBX3 (Y-box binding protein 3)

Organism: Homo sapiens
Source: ChEA3 tissue library, endocrine glands
Content: genes co-expressed with the factor in samples of this tissue

Co-expressed genes (300):
TNNT1, MMP27, CTD-2026G22.1, RP3-369A17.6, DBX2, MYL2, TNNT3, HS3ST6, RP11-296A16.1, SLN, RP5-874C20.8, SH2D4B, CYP3A7-CYP3A51P, TRDN, THPO, CTC-260E6.2, TNNI2, WDR38, ALDH3A1, TSKS, SBK3, SPATA9, XPNPEP2, LARP4P, PROC,
RP11-169K16.8, AMPD1, C1orf87, SLC5A11, CFAP61, CATSPER3, CANX, OPN4, CTD-2027I19.2, FLNC, CES1P1, ASGR2, RASL10A, AURKC, DHRS7C, PMF1-BGLAP, SPMIP6, ASIP, ZFP91-CNTF, CRHR2, ART5, ACTN2, IL18RAP, AC002310.11, TMEM151A,
NT5C3AP1, ARPC4-TTLL3, JAKMIP1, SMTNL1, STYK1, THRAP3P1, TAC1, RGS7, TNNI1, C9orf43, TMEM59, UNC45B, LOC102724594, GLI1, TULP2, THSD7B, RP11-578F21.6, VIP, RP11-443P15.2, HNRNPDL, ANGPTL8, ODAM, TTLL10, KCNE2, SEL1L2,
TRIM63, ASB14, MYH15, GOLGA8K, CAVIN4, VIT, MYF6, ANKDD1B, APOBEC3H, AC002985.3, MAP7D1, EBF3, RAP1A, CUTC, MTMR14, MAT2B, SLC26A9, MYOZ1, HSPA4, SPEF1, RPS16, CCDC47, PPP1R36, SELENOV, EGF,
SPINK5, ZKSCAN8P1, RASGEF1C, NRG3, SERPINF2, GLRA4, AIMP1, LARP7, BAG3, RP11-548K23.11, SLC6A12, CSDE1, SH2D2A, CRYZ, CACNG6, ZNF622, NPAS1, ZHX1-C8orf76, RP1-130H16.18, FUBP3, WEE2, NRAP, GOLGA8VP, EIF1, PRAP1,
RIBC1, TAS2R14, IRX6, ENO3, ERC2, KCNH8, ATP6V0C, CTNNAL1, KRABD1, KRI1, MAGOH, ZNF30, RAD21L1, BBOX1, DCAF6, PARD6A, ELAVL4, PPP1R3F, GAL3ST1, MIOS, NSMCE4A, TBX22, C10orf90, ABLIM2, BMX,
CNTN3, ARPP21, DTX2P1, FIP1L1, COP1, DNAI1, THRAP3, UPF2, GDF10, XIRP2, ALKBH2, INMT-MINDY4, RBM11, ZFP2, BFSP1, VTI1BP1, AC008074.1, STX19, SLC26A5, DSCAML1, KEAP1, IL15RA, RBM34, LEP, SHD,
AMD1P3, FHL1, PHOSPHO2, RBAK-RBAKDN, GLIS1, CES1, PCDH19, CTD-2583A14.10, CASQ1, TOR1AIP1, REM1, PRRG2, MBD2, FBXL5, USH1C, NSMCE1, ING4, CHRND, PES1, SECTM1, SLC2A9, DNAJA2, GSTM1, KIAA1755, ALG1L1P,
MYRIP, CASC3, SLC4A1AP, DDX23, KCNQ4, CCDC192, ILKAP, CLEC5A, TMEM87A, LRRFIP2, P2RX5, HNRNPUL2-BSCL2, MBIP, RP11-343C2.11, GLOD5, LGI4, PEX14, NCAPH2, HYI, MORN1, TMEM176B, ZMAT2, TRA2A, SPA17, RTN2,
RRP36, CIROZ, GABRA5, HOXD3, TTC13, DYNC1I1, MMP17, RAD23A, NAE1, DIRC3, KLRG2, CARMIL3, VIPR1, CBLC, TRPM5, MSANTD3-TMEFF1, C8G, IFT54, RPL28, EFNA3, TREH, GORASP2, MYO3A, CD1D, RNF112,
TECTA, ZDHHC1, BIVM-ERCC5, PTPRA, MAST2, GCK, WASHC3, RP11-793H13.10, HAAO, ZBTB49, SELENOS, DDX24, CAST, ZNF572, RMP64, RAPSN, PKIG, BRINP3, INTS10, RSPH1, CFAP46, CHURC1-FNTB, SEMA5B, PDE1A, ZNF653,
CHD4, DRC10, MYO7B, ZFP69, HDDC2, HSPA12B, NUP88, HFM1, LYPLAL1, SFTPD, RYR1, SPAG7, FBXO47, CPQ, SCFD1, SLC6A13, PCGF1, BMPER, FAM3D, MSL3, RAPGEFL1, USP39, SYT13, MAPKAPK3, IDSP1
